Organism: Mus musculus
Source: miEAA, Cellular miRNAome Highly expressed mature

microRNAs (15):
mmu-let-7c-5p, mmu-let-7f-5p, mmu-miR-100-5p, mmu-miR-10a-5p, mmu-miR-10b-5p, mmu-miR-126a-3p, mmu-miR-126a-5p, mmu-miR-181a-5p, mmu-miR-21a-5p, mmu-miR-22-3p, mmu-miR-222-3p, mmu-miR-26a-5p, mmu-miR-27a-3p, mmu-miR-30a-5p, mmu-miR-92a-3p

microRNA set: Highly expressed in Endothelial cell microvascular
